# PML_MCF-7_hg19_1

Organism: Homo sapiens
Source: Harmonizome dataset ENCODE Transcription Factor Binding Site Profiles
Set type: transcription factor binding site profile
Association: gene-transcription factor binding site profile associations by binding of transcription factor near transcription start site of gene in cell line
Measurement: transcription factor DNA-binding by ChIP-seq

Genes (2260):
AAAS, AAR2, ABCA15P, ABCA5, ABCD4, ABCF3, ABHD11, ABTB1, ABTB2, ACAA1, ACAD10, ACADM, ACADSB, ACADVL, ACBD3, ACBD5, ACKR3, ACOX1, ACSL3, ACTB, ACTG1, ACTL10, ACTN1, ACTN4, ACTR2,
ACTR3C, ACVR1, ADAMTS9, ADAMTS9-AS2, ADARB1, ADAT2, ADCK1, ADCK5, ADNP, ADPGK, ADRM1, AFMID, AGPAT3, AHCTF1, AHNAK, AIMP2, AKAP1, AKAP13, AKAP8, ALDH16A1, ALG13, ALKBH1, ALKBH2, ALKBH5, AMD1,
AMDHD2, AMIGO3, AMOTL2, AMZ2, AMZ2P1, ANAPC5, ANKLE2, ANKRD13D, ANKRD17, ANKRD39, ANKS1A, ANKZF1, ANO6, ANTKMT, ANXA4, ANXA7, ANXA9, AP1G2, AP3S2, AP4M1, AP5S1, APBB2, APBB3, API5, APMAP,
APRT, ARAP1, ARB2A, ARF1, ARF6, ARFGAP1, ARFGAP2, ARFRP1, ARHGAP12, ARHGAP27P1, ARHGEF1, ARHGEF17, ARID1A, ARIH1, ARL15, ARL6IP1, ARL6IP4, ARPC1A, ARPC5, ARPC5L, ARRDC1-AS1, ARRDC2, ARRDC3, ASB6, ASCC2,
ASF1B, ASH2L, ASNS, ASXL2, ATAD5, ATF1, ATF5, ATG14, ATG9A, ATIC, ATN1, ATP1A1, ATP1B1, ATP1B3, ATP23, ATP2A2, ATP5F1E, ATP6V0B, ATP6V0C, ATP6V1C1, ATP6V1G1, ATP9A, ATR, ATRAID, ATRIP,
ATRN, ATXN2, ATXN2L, AUNIP, AUP1, AURKAIP1, AZIN1, B3GALNT2, B3GALT4, B3GNT2, B4GALT1, B4GALT7, BACC1, BAG3, BAIAP2, BAMBI, BANF1, BARD1, BAZ1A, BBIP1, BBLN, BBS10, BBS4, BCAP29, BCDIN3D,
BCL2L11, BCL2L12, BCL2L13, BCL9L, BCLAF1, BDNF-AS, BICDL3P, BICRA, BIRC6, BLCAP, BLM, BLOC1S5, BLOC1S5-TXNDC5, BMPR2, BMS1, BMS1P4, BOD1L1, BORCS5, BORCS8, BORCS8-MEF2B, BRAP, BRAT1, BRCA2, BRICD5, BRK1,
BRMS1L, BRWD1, BRWD1-AS1, BTAF1, BTBD1, BTBD10, BTF3, BTG1, BTG2, BUD31, BZW1, C11orf24, C11ORF48, C11orf68, C12orf57, C16orf46, C17orf58, C18orf32, C19orf33, C19orf48P, C1orf35, C1orf50, C1orf56, C21orf58, C2CD4D,
C2CD5, C2orf42, C5orf24, C5orf34, C6orf141, C6orf52, C6orf62, C8orf76, CA8, CABYR, CAD, CADM1, CALM1, CALM2, CALM3, CAMTA2, CAP1, CAPN15, CAPRIN1, CARMIL1, CASP3, CBLN3, CBR3, CBX3, CCAR1,
CCAR2, CCDC137, CCDC138, CCDC159, CCDC51, CCDC78, CCDC85B, CCDC87, CCNC, CCND1, CCND3, CCNE2, CCNI, CCNL1, CCS, CCSER1, CCT4, CCT6A, CCT7, CD2AP, CD2BP2, CD58, CD63, CD68, CD99L2,
CDC25B, CDC42SE1, CDC73, CDCA4, CDH1, CDK1, CDK10, CDK11A, CDK11B, CDK13, CDK17, CDK2AP2, CDT1, CEBPB, CEMIP2, CEMP1, CENPC, CENPK, CENPP, CEP120, CEP19, CEP250, CEP76, CEP95, CES2,
CFAP298, CFAP410, CFL1, CHCHD7, CHD4, CHERP, CHMP2A, CHMP2B, CHMP4A, CHRAC1, CIAO2B, CIAO3, CIAPIN1, CINP, CIP2A, CIPC, CIRBP, CIRBP-AS1, CITED2, CITED4, CKAP5, CKLF, CKLF-CMTM1, CKS2, CLCN3,
CLDN3, CLDN4, CLDN7, CLEC16A, CLK1, CLNS1A, CLPTM1, CLSPN, CMC1, CMTM6, CMTR2, CNNM3, CNOT11, CNOT6L, CNOT8, CNP, CNPPD1, CNST, COA1, COA5, COA6, COBLL1, COG2, COG8, COMMD5,
COP1, COPS6, COQ8A, COQ9, COX16, COX18, COX19, COX20, COX5A, COX5B, CPEB2, CPNE1, CPSF1, CPSF6, CPT2, CPTP, CRABP2, CRAT, CRBN, CREB1, CREBZF, CRELD1, CREM, CRISPLD2, CRLS1,
CRNDE, CROT, CRYM, CSE1L, CSGALNACT2, CSKMT, CSNK1D, CSPP1, CSRNP2, CST3, CSTB, CT83, CTCF, CTDSP1, CTNNB1, CTNNBL1, CTNS, CTSB, CTU2, CUL7, CXXC5, CYB561A3, CYB5D2, CYBA, CYBC1,
CYC1, CYCS, CYP20A1, CYSRT1, CZIB, DALRD3, DAZAP2, DBF4, DBIL5P, DCAF17, DCAF5, DCPH1, DDAH2, DDB1, DDB2, DDIT3, DDIT4, DDX21, DDX31, DDX3X, DDX5, DDX54, DDX55, DDX59, DDX6,
DECR1, DECR2, DEPDC1B, DGAT1, DGCR6L, DHFR, DHODH, DHPS, DHRS4, DHRS4-AS1, DHTKD1, DIAPH1, DIPK2A, DISP3, DKK1, DLEU2, DLG4, DLL4, DLST, DMAC2L, DMTF1, DNAAF2, DNAH14, DNAJA1, DNAJB1,
DNAJB12, DNAJB6, DNAJB9, DNAJC11, DNAJC14, DNAJC5, DNAJC9, DNAJC9-AS1, DNASE2, DNPEP, DONSON, DOP1A, DPH3, DPH7, DPM2, DPY19L3, DPY19L4, DPY30, DRAP1, DRC10, DRC4, DRC8, DRG1, DRG2, DSCAM-AS1,
DSCC1, DSTN, DSTYK, DTWD1, DTYMK, DUSP1, DUT, DVL2, DYNC1H1, DYNC2I2, DYNLL2, DYNLRB1, DYNLT2, DZIP3, EAF1, ECD, ECHS1, EDC4, EDF1, EDRF1, EED, EEF1A1, EEF1A2, EEF1AKMT1, EEF1D,
EEF1G, EEF2, EFCAB11, EFNB2, EGLN3, EHD1, EHHADH, EHMT1, EIF1, EIF1AD, EIF2A, EIF2AK1, EIF2B3, EIF3A, EIF3G, EIF3L, EIF4A1, EIF4A2, EIF4E2, EIF4EBP2, EIF4G2, EIF5, EIF5A2, ELF3, ELK4,
ELOB, ELOVL7, ELP2, EMC4, EMC6, EMC9, ENC1, ENDOG, ENKUR, ENO1, ENO1-AS1, ENOPH1, ENTR1, EP300, EP400P1, EPB41L4A-AS1, EPB41L5, EPC1, EPCAM, EPHA4, EPHA7, EPM2A, EPN1, ERCC3, ERCC6L2,
ERCC6L2-AS1, ERH, ERI2, ERMARD, ERN1, ESD, ESRP1, ESRP2, ESYT2, ETFA, ETNK1, ETS2, EXOC2, EXOSC3, EXOSC4, EXOSC6, EZR, FAAP100, FADD, FAF1, FAM120A, FAM120B, FAM131A, FAM133B, FAM13B,
FAM149B1, FAM162A, FAM174C, FAM177A1, FAM227B, FAM234A, FAM43A, FAM53C, FANCA, FANCC, FANCF, FANCL, FANK1, FASN, FASTK, FASTKD3, FBL, FBXL17, FBXL6, FBXO22, FBXO42, FBXW2, FCHSD1, FDXR, FEM1B,
FEM1C, FER, FGFR1OP2, FH, FIRRM, FIS1, FKBP15, FKBP2, FLJ37035, FLJ42351, FLOT2, FNBP1, FNDC3B, FOS, FOSL2, FOXA1, FOXH1, FOXO3, FOXP1, FPGS, FRG1BP, FRMD6-AS1, FSAF1, FSCN1, FTH1,
FTL, FUBP3, FUCA2, FUS, FUT8, FZD5, FZD8, G2E3, GABARAP, GABPB1, GABPB1-IT1, GABPB2, GADD45A, GADD45B, GADD45G, GAN, GANAB, GAPDH, GARS1, GART, GAS5, GATA3, GATAD1, GATC, GATD3,
GCC1, GCC2, GCH1, GCN1, GDF15, GDI2, GEMIN4, GEMIN7, GET4, GFOD2, GFRA1, GGCX, GINS1, GLCCI1, GLG1, GLI4, GLMN, GLRX3, GLS, GLUL, GMEB2, GMFB, GMPPA, GMPS, GNA13,
GNAI3, GNB1L, GNG3, GNPAT, GOLGA2, GOLGA3, GOLPH3, GON7, GORASP1, GPAA1, GPAM, GPATCH2L, GPD2, GPR137C, GPRC5A, GRHL2, GRIPAP1, GRPEL2, GSE1, GSK3B, GSPT1, GSTCD, GSTO2, GTF2A1, GTF2I,
GTF3C2, GTF3C3, GTF3C4, GTF3C6, GUCD1, GUSB, H1-10, H1-10-AS1, H1-2, H1-3, H1-4, H1-5, H2AC11, H2AC12, H2AC13, H2AC16, H2AC17, H2AC20, H2AC21, H2AC25, H2AC4, H2AC6, H2AC7, H2AC8, H2AJ,
H2AX, H2BC10, H2BC11, H2BC12, H2BC13, H2BC17, H2BC21, H2BC26, H2BC3, H2BC4, H2BC5, H2BC7, H2BC8, H2BC9, H3-3A, H3-3B, H3C1, H3C10, H3C11, H3C12, H3C2, H3C3, H3C4, H3C6, H3C7,
H3C8, H3P6, H4C1, H4C11, H4C13, H4C16, H4C2, H4C3, H4C4, H4C5, H4C6, H4C8, HACE1, HAGHL, HARS1, HARS2, HAUS2, HAX1, HCFC1R1, HCG25, HCST, HDDC3, HEATR5A, HELQ, HELZ,
HELZ2, HENMT1, HERC1, HES1, HEXA, HEXA-AS1, HEXB, HEXIM1, HIF1A, HIF1AN, HIGD2A, HIGD2B, HIRA, HIRIP3, HLCS, HLTF, HMGB2, HMGCL, HNRNPA1L2, HNRNPA2B1, HNRNPAB, HNRNPDL, HNRNPF, HNRNPH1, HNRNPH3,
HNRNPK, HNRNPLL, HNRNPR, HNRNPU, HPS4, HSPA1L, HSPA4, HSPA5, HSPA8, HSPB1, HTRA2, ID1, ID2, ID3, IDE, IDH2, IDI1, IER3, IER5, IER5L, IFITM10, IFT140, IFT22, IGHMBP2, IKZF5,
IL17RC, IL4I1, IMMP2L, IMMT, IMP3, IMPDH2, INAFM1, INO80C, INO80E, INPP5E, INPP5K, INTS11, INTS12, INTS13, INTS14, INTS15, INTS5, INTS6, IPO4, IRF2BP2, IRF2BPL, IRF3, IRF9, IRS1, IRX2,
IRX2-DT, IRX3, IRX5, ISY1, ISY1-RAB43, ISYNA1, ITGAV, ITGB5, ITPR1, IWS1, JAGN1, JMJD4, JMJD6, JMJD7, JMJD7-PLA2G4B, JMJD8, JOSD2, JPT1, JUN, JUNB, JUND, JUP, KANSL2, KANSL3, KARS1,
KAT8, KATNA1, KBTBD2, KBTBD4, KCNQ1OT1, KCTD11, KCTD13, KCTD5, KDM3A, KDM5B, KEAP1, KHNYN, KIAA0232, KIAA0319L, KIAA0513, KIAA0753, KIAA0825, KIAA2013, KIF11, KIF20B, KITLG, KLC2, KLF1, KLF10, KLF6,
KLF7, KLHDC2, KLHL12, KLHL21, KLHL25, KLHL27, KLLN, KMT2D, KMT2E, KMT5B, KNTC1, KPNA2, KRABD5, KRCC1, KRT18, KRT19, KRT8, KRTCAP3, L2HGDH, LACTB2, LAMP2, LATS1, LCA5L, LDHA, LDLR,
LEMD3, LENG1, LENG9, LGALS3, LIN7C, LINC00052, LINC00235, LINC00273, LINC00612, LINC01465, LINC01547, LINC02913, LLGL2, LLPH, LMBR1, LMNA, LMNB1, LNPEP, LNX2, LOC100128164, LOC100129917, LOC100130950, LOC100130987, LOC100131691, LOC100132111,
LOC100272217, LOC100288748, LOC100288842, LOC100289495, LOC100289511, LOC100506469, LOC100507373, LOC100507501, LOC100507557, LOC100630918, LOC148709, LOC150776, LOC155060, LOC257396, LOC339874, LOC646862, LOC646903, LOC652276, LOC728613, LOC81691, LOC93622, LOH12CR2, LRATD2, LRP10, LRR1,
LRRC1, LRRC14, LRRC24, LRRC28, LRRC57, LRRC58, LRRC61, LRSAM1, LSM10, LSM14A, LSM14B, LSR, LTBR, LTO1, LUC7L, LUC7L3, LYAR, LYRM2, LYSET, LYSMD4, LZIC, MACROD1, MADD, MAF1, MAFB,
MAIP1, MALAT1, MAN1A2, MAN1B1, MAN2C1, MANBAL, MAP10, MAP3K11, MAPK1IP1L, MAPK6, MAPK8IP3, MAPKAP1, MAPKAPK2, MARCHF6, MARCKSL1, MARK3, MARVELD1, MAST4, MAT2A, MAVS, MAZ, MBNL1, MBTPS1, MC1R, MCL1,
MCM7, MCTS2, MCUR1, MDC1, MDH2, MECOM, MED12L, MED13, MED22, MED23, MED26, MEF2A, MEMO1, MEPCE, MESD, METRNL, METTL17, METTL18, METTL23, METTL26, METTL2A, METTL6, METTL8, METTL9, MEX3B,
MFSD11, MGAT1, MGAT2, MGC72080, MGMT, MICALL2, MICU2, MIDN, MIF, MINPP1, MIR1281, MIR1292, MIR141, MIR1469, MIR1539, MIR191, MIR200C, MIR3143, MIR3153, MIR3175, MIR3178, MIR3188, MIR3189, MIR3190, MIR3191,
MIR3193, MIR320A, MIR3615, MIR3648-1, MIR3656, MIR3661, MIR3687-1, MIR3912, MIR3944, MIR425, MIR4429, MIR4479, MIR4482, MIR4492, MIR4515, MIR4519, MIR4522, MIR4523, MIR4530, MIR4651, MIR4678, MIR4683, MIR4749, MIR4754, MIR4757,
MIR4784, MIR4795, MIR636, MIR659, MIR663A, MIRLET7I, MITD1, MIX23, MKKS, MKNK2, MKRN2, MLEC, MLF2, MLLT11, MLPH, MMS19, MOAP1, MOB1A, MOB4, MOCS2, MORC3, MOSPD1, MPDU1, MPV17, MRM2,
MRNIP, MRPL15, MRPL20, MRPL21, MRPL22, MRPL30, MRPL40, MRPL41, MRPL51, MRPL53, MRPL57, MRPL58, MRPS15, MRPS18C, MRPS21, MRPS28, MSH3, MSL2, MSRA, MSX2, MTCH1, MTERF1, MTERF4, MTF2, MTFP1,
MTG2, MTHFD2, MTHFS, MTIF3, MTRR, MTX2, MXD1, MYC, MYD88, MYG1, MYL6, MYLIP, MYNN, MYO19, MYO5A, MYO5C, MYO9A, MZF1, MZT2A, N4BP3, NAA30, NAA35, NABP1, NAGK, NANP,
NAP1L1, NAPRT, NARF, NAT10, NAT14, NAT9, NBN, NCAPD2, NCAPG2, NCAPH, NCBP1, NCBP2, NCBP3, NCDN, NCK1, NCOR1, NDST2, NDUFA1, NDUFA10, NDUFA3, NDUFA7, NDUFAF3, NDUFB10, NDUFB2, NDUFB9,
NDUFC2, NDUFC2-KCTD14, NDUFS3, NEAT1, NECAB3, NECAP2, NEK4, NELFB, NELFCD, NEU1, NFE2L1, NFE2L2, NFKBIA, NFKBID, NGFR, NGRN, NHERF1, NHLRC3, NHP2, NIP7, NIPA2, NKIRAS1, NMD3, NMNAT1, NOCT,
NOL10, NOL11, NOL7, NOL8, NOLC1, NOP16, NOP2, NOP56, NOP58, NOSIP, NOTCH2, NPDC1, NPM1, NPM3, NQO1, NR2C1, NR2C2, NR4A2, NRARP, NRAS, NRBP1, NRCAM, NRF1, NSD2, NSMCE4A,
NSUN5, NT5C, NT5DC3, NTAQ1, NTMT1, NUCKS1, NUCLEOLIN, NUDT1, NUDT15, NUDT16, NUDT16L1, NUDT17, NUDT9, NUFIP2, NUP133, NUP160, NUP62, NUP85, NXF1, NXNL2, OAT, OAZ1, ODAD1, OFD1, OGA,
OGG1, ONECUT2, OPHN1, ORAI3, ORC2, ORC5, OSBPL8, OSCAR, OSER1, OSGIN2, OSR2, OTULIN, OVCA2, OXA1L, OXLD1, OXNAD1, P2RX4, P3H1, P4HA1, P4HB, PA2G4, PABPC1, PABPC1L, PABPN1, PAGR1,
PAK1IP1, PAK2, PALS1, PAN3, PAN3-AS1, PANK1, PAPOLA, PAQR4, PARP2, PAWR, PAXX, PBLD, PCBD2, PCIF1, PCK2, PCLO, PCMTD1, PCNT, PCNX4, PCYT1A, PDAP1, PDCD2, PDCD6, PDE8A, PDF,
PDGFB, PDIK1L, PDLIM7, PEBP1, PEDS1, PEDS1-UBE2V1, PET117, PEX12, PEX2, PEX3, PEX39, PFN1, PFN2, PGAM5, PGBD2, PGRMC1, PHF14, PHF2, PHKG2, PHLDA1, PHLDA2, PHPT1, PHTF1, PHYKPL, PIAS1,
PIAS4, PICALM, PIGB, PIGG, PIGL, PIGV, PIGW, PIGX, PIGY, PIH1D1, PIK3R1, PIK3R3, PIP5KL1, PITPNC1, PKM, PKMYT1, PKN2, PLAG1, PLAGL2, PLCG1, PLD2, PLEKHA8P1, PLEKHJ1, PLEKHM3, PLEKHO2,
PLK2, PLK3, PLK4, PLS1, PLSCR1, PMAIP1, PMEPA1, PMF1, PMF1-BGLAP, PMPCA, PMS2, PNMA1, PNPLA7, PNRC1, PNRC2, POFUT1, POFUT4, POLD1, POLDIP3, POLG2, POLH, POLM, POLR1C, POLR1D, POLR1E,
POLR1G, POLR2A, POLR2I, POLR3B, POLR3C, POLR3D, POMP, POP7, POR, POU2F3, PPARD, PPDPF, PPFIA1, PPIA, PPIC, PPIF, PPP1CA, PPP1CB, PPP1R12A, PPP1R13L, PPP1R15A, PPP1R15B, PPP1R35, PPP1R3D, PPP1R8,
PPP2CA, PPP2R5D, PPP2R5E, PPP3CB, PPP4C, PPP4R1L, PPP4R3A, PPP6R1, PPWD1, PRADC1, PRAF2, PRDX1, PRDX2, PRELID1, PRIMPOL, PRKAB1, PRKAB2, PRKAG1, PRKRIP1, PRMT2, PRMT2IP, PRMT6, PRMT7, PROSER1, PRP4K,
PRPF18, PRPF3, PRPF38B, PRR12, PRR15, PRRG2, PRRT2, PRXL2A, PSMB6, PSMC3IP, PSMD12, PSMD4, PSMD5, PSMD8, PSME2, PSMG1, PSMG3, PSPH, PSRC1, PTBP3, PTEN, PTGES2, PTGES3, PTGR2, PTK2,
PTMA, PTP4A1, PTPA, PTPN11, PTPN18, PUF60, PUM3, PYCR2, PYGB, PYGO2, PYM1, QSER1, QSOX1, RAB11A, RAB22A, RAB24, RAB2A, RABGEF1, RABGGTB, RABIF, RAD17, RAD9A, RAF1, RAN, RANBP2,
RAPGEF6, RARS1, RASA1, RBBP6, RBM12, RBM28, RBM3, RBM34, RBM4, RBM4B, RBMX, RBSN, RCC1, RCCD1, RCE1, RCOR1, RECQL4, RECQL5, RELT, RETREG2, REV3L, REXO4, RFC2, RFX3, RFXANK,
RGL1, RGL2, RGS16, RHBDD1, RHBDD2, RHOB, RHOF, RIC1, RING1, RIOX1, RIPK2, RIT1, RITA1, RLF, RMC1, RMDN1, RMI1, RMND1, RMND5B, RNASEH1, RNASEH2C, RNF103, RNF113A, RNF115, RNF146,
RNF151, RNF166, RNF168, RNF169, RNF19A, RNF19B, RNF216P1, RNF223, RNF31, RNF34, RNF41, RNF6, RNPS1, RNU11, RNU12, RNU4ATAC, RO60, ROGDI, RPAP2, RPF2, RPIA, RPL10, RPL10A, RPL11, RPL12,
RPL13, RPL13A, RPL13AP5, RPL14, RPL15, RPL22L1, RPL24, RPL26, RPL27A, RPL28, RPL3, RPL30, RPL31, RPL35, RPL36, RPL36A, RPL36A-HNRNPH2, RPL36AL, RPL37, RPL37A, RPL38, RPL41, RPL7A, RPL7L1, RPL8,
RPLP0, RPLP1, RPN1, RPP25, RPP25L, RPP38, RPP38-DT, RPPH1, RPRD1B, RPS12, RPS15A, RPS16, RPS19, RPS2, RPS21, RPS23, RPS25, RPS27L, RPS28, RPS29, RPS3, RPS3A, RPS4X, RPS5, RPS6KA3,
RPS6KB2, RPS7, RPS8, RPS9, RPSA, RRAGA, RRP36, RSAD1, RSBN1, RSL1D1, RSPH3, RSRC2, RSRP1, RTEL1, RTEL1-TNFRSF6B, RTL10, RUFY1, RXYLT1, S100A1, S100A10, S100A11, SAMD1, SAMD4B, SAP18, SAP30BP,
SAR1A, SAR1B, SART1, SAT1, SAV1, SCAI, SCAMP3, SCAND1, SCARNA2, SCFD1, SCRIB, SCRN2, SDC4, SDHC, SEC11A, SEC13, SEC22A, SEC23B, SEC31A, SEC61A2, SEC62, SEC63, SECISBP2, SELENOW, SEMA3C,
SEMA4C, SEPHS2, SERINC5, SERP1, SERPINH1, SERTAD1, SETD1B, SETD5, SETX, SF3A2, SF3A3, SF3B4, SF3B6, SFI1, SFN, SFPQ, SFR1, SFT2D1, SFT2D3, SFXN5, SGF29, SGMS1, SGSH, SH2B2, SH3BGR,
SH3BGRL3, SHARPIN, SHISA2, SHOC2, SHPK, SIAH2, SIKE1, SIPA1L3, SIX5, SKA3, SKIC8, SKP1, SLC12A2, SLC15A4, SLC16A13, SLC16A6, SLC19A2, SLC1A5, SLC20A1, SLC25A16, SLC25A28, SLC25A3, SLC25A40, SLC25A42, SLC25A5,
SLC25A5-AS1, SLC26A11, SLC26A2, SLC27A3, SLC2A4RG, SLC30A6, SLC31A1, SLC33A2, SLC35A4, SLC35C1, SLC35F5, SLC35H1, SLC38A12, SLC38A2, SLC39A10, SLC39A11, SLC39A13, SLC39A6, SLC39A9, SLC3A2, SLC44A1, SLC52A2, SLC5A6, SLC7A6OS, SLC9A1,
SLC9A3-OT1, SLCO4A1, SLF1, SLF2, SLIRP, SLX4IP, SLX9, SMARCD2, SMG5, SMG6, SMG7, SMG7-AS1, SMG8, SMG9, SMURF2, SNAI1, SNAP47, SNAPC3, SNAPC4, SNAPC5, SND1, SNHG1, SNHG11, SNHG12, SNHG29,
SNHG3, SNHG32, SNHG5, SNHG6, SNHG7, SNHG8, SNHG9, SNORA10, SNORA13, SNORA16A, SNORA17A, SNORA17B, SNORA24, SNORA3A, SNORA44, SNORA48, SNORA50C, SNORA57, SNORA6, SNORA61, SNORA64, SNORA67, SNORA70, SNORA71D, SNORA71E,
SNORA78, SNORD101, SNORD104, SNORD110, SNORD12B, SNORD12C, SNORD15A, SNORD2, SNORD24, SNORD25, SNORD26, SNORD27, SNORD28, SNORD29, SNORD35A, SNORD36B, SNORD36C, SNORD42A, SNORD43, SNORD45A, SNORD45C, SNORD46, SNORD47, SNORD48, SNORD49A,
SNORD49B, SNORD4B, SNORD50A, SNORD50B, SNORD55, SNORD60, SNORD61, SNORD68, SNORD74, SNORD75, SNORD76, SNORD77, SNORD81, SNRNP200, SNRPB, SNRPB2, SNRPD1, SNRPD3, SNX13, SNX14, SNX18, SNX29, SOCS1, SON, SOS1,
SOS2, SOX13, SOX4, SP3, SPAG7, SPART-AS1, SPATS2, SPG7, SPICE1, SPIDR, SPIN3, SPOPL, SPOUT1, SPPL2A, SPTAN1, SPTSSB, SRA1, SRCAP, SREBF1, SREK1, SRR, SRRD, SRRT, SRSF2, SRSF3,
SRSF4, SRSF5, SRSF6, SRSF7, SSH3, SSR1, SSR4P1, ST3GAL1, STAM2, STARD7, STAT1, STC2, STIP1, STK26, STMP1, STRADA, STRADB, STRN, STT3B, STX16, STX16-NPEPL1, STYX, STYXL1, SUB1, SUGT1,
SUGT1P3, SUPT3H, SUPT4H1, SURF6, SUV39H1, SWI5, SYAP1, SYCE2, SYNCRIP, SYNE4, SYTL2, TACSTD2, TAF10, TAF11, TAF12, TAF13, TAF15, TAF4, TAF7, TAF8, TAF9, TAMM41, TAOK1, TAOK2, TAOK3,
TARBP1, TARS2, TARS3, TATDN1, TAX1BP3, TBC1D12, TBC1D7, TBC1D9, TBCB, TBCC, TBK1, TBPL1, TCAF1, TCAIM, TCEA1, TDG, TDP1, TECPR2, TEN1, TEN1-CDK3, TENT5C, TERC, TERF2IP, TEX22, TFAP2C,
TFAP4, TFB2M, TFRC, TGOLN2, TGS1, THAP5, THAP7, THAP7-AS1, THAP8, THBD, THBS1, THEM4, THNSL1, THOC1, THOC6, TIGD1, TIGD5, TIMELESS, TIMMDC1, TIMP3, TINF2, TIPARP, TIPARP-AS1, TIPIN, TK1,
TKFC, TKT, TLCD1, TLNRD1, TM7SF2, TM9SF1, TMA16, TMA7, TMBIM4, TMC4, TMED1, TMED2, TMEM11, TMEM134, TMEM138, TMEM141, TMEM147, TMEM177, TMEM179B, TMEM18, TMEM184A, TMEM198B, TMEM205, TMEM223, TMEM230,
TMEM238, TMEM39A, TMEM41A, TMEM50B, TMEM64, TMEM65, TMEM68, TMEM79, TMPO, TMSB10, TMSB4X, TNFRSF12A, TNFRSF6B, TNKS2, TNPO1, TOB1, TOB2, TOMM6, TOP3B, TOP6BL, TOPORS, TOR3A, TP53BP2, TP53TG1, TPBG,
TPCN1, TPD52L2, TPI1, TPK1, TPRA1, TRA2A, TRAF2, TRAF3IP2-AS1, TRAF7, TRAFD1, TRAK2, TRAPPC10, TRAPPC14, TRAPPC2, TRAPPC4, TRAPPC6B, TRERF1, TRIAP1, TRIB1, TRIM25, TRIM28, TRIM33, TRIM45, TRIM52, TRIP11,
TRIP6, TRIR, TRMT11, TRMT61A, TRPM4, TRPM7, TSC22D2, TSEN2, TSFM, TSG101, TSKU, TSNARE1, TSPYL2, TSPYL5, TSTD2, TTC21A, TTC23, TTC32, TTI1, TTI2, TTLL3, TTPAL, TUBA1A, TUBA1B, TUBA1C,
TUBB3, TUBB4B, TUBGCP3, TUBGCP5, TUBGCP6, TUFT1, TUT1, TXLNA, TXN, TXNDC11, TXNDC16, TXNDC17, TYSND1, TYW5, UACA, UBAP2, UBB, UBC, UBE2D4, UBE2G2, UBE2M, UBE2N, UBE2Q2, UBE2S, UBE2W,
UBE2Z, UBE3A, UBE3D, UBL5, UBR7, UBTD1, UCHL5, UCKL1, UCP2, UEVLD, UFL1, UFSP1, UGCG, UGDH, UGGT1, UGP2, ULK1, ULK3, UNC45A, UNC50, UQCC3, URGCP, USE1, USF2, USP11,
USP3, USP33, USP34, USP38, USP42, USP45, USP47, USP53, USPL1, UTP3, VAMP1, VASN, VCP, VCPKMT, VDAC1, VDAC2, VEGFA, VEZF1, VGF, VGLL4, VPS13B, VPS26A, VPS28, VPS33A, VPS33B,
VPS37C, VPS72, VPS9D1, VTI1B, WAC, WASHC4, WBP1, WBP4, WDR1, WDR24, WDR31, WDR4, WDR45B, WDR47, WDR5, WDR6, WDR62, WDR74, WDR83OS, WDR87, WNK1, WRAP73, WSB1, WTAP, XBP1,
XKR9, XPO1, XPO5, XTBD1, YEATS4, YIPF3, YIPF6, YKT6, YLPM1, YTHDF1, YTHDF2, YTHDF3, YWHAE, YWHAG, YWHAZ, ZBED11, ZBED8, ZBTB1, ZBTB2, ZBTB25, ZBTB26, ZBTB35, ZBTB37, ZBTB4, ZBTB42,
ZBTB45, ZBTB49, ZC3H10, ZC3H12A, ZC3H15, ZC3H3, ZC3H4, ZC3H6, ZC3HAV1, ZCCHC2, ZCCHC3, ZCCHC9, ZCWPW1, ZDHHC17, ZDHHC20, ZDHHC21, ZDHHC4, ZDHHC7, ZER1, ZFAND3, ZFAND5, ZFAND6, ZFAS1, ZFP1, ZFP36,
ZFP36L1, ZFP36L2, ZFP41, ZFP64, ZFP90, ZFTRAF1, ZFYVE16, ZGPAT, ZHX2, ZKSCAN2, ZMAT2, ZNF18, ZNF200, ZNF23, ZNF25, ZNF251, ZNF252P, ZNF252P-AS1, ZNF263, ZNF276, ZNF280C, ZNF280D, ZNF282, ZNF33B, ZNF34,
ZNF362, ZNF367, ZNF397, ZNF398, ZNF410, ZNF425, ZNF446, ZNF497, ZNF544, ZNF564, ZNF567, ZNF580, ZNF584, ZNF594, ZNF621, ZNF623, ZNF627, ZNF653, ZNF672, ZNF687, ZNF696, ZNF7, ZNF703, ZNF706, ZNF721,
ZNF747, ZNF768, ZNF785, ZNF786, ZNF79, ZNFX1, ZNHIT2, ZSCAN25, ZSWIM6, ZZEF1
